prostaglandin J receptor activity
Mus musculus, Gene Ontology annotations

Combining with prostaglandin J (PGJ(2)), a metabolite of prostaglandin D (PGD(2)) to initiate a change in cell activity.

Identifier: GO:0001785
Synonyms: PGJ(2) receptor activity
Parent terms: is a prostaglandin receptor activity
Aspect: molecular function
Evidence codes: IDA direct assay

Genes annotated directly (2):
- Ptgdr (prostaglandin D receptor): enables, IDA PMID:12878180
- Ptgdr2 (prostaglandin D2 receptor 2): enables, IDA PMID:12878180
